positive regulation of rRNA processing
Macaca mulatta, Gene Ontology annotations

Any process that activates or increases the frequency, rate or extent of rRNA processing.

Identifier: GO:2000234
Parent terms: is a positive regulation of RNA metabolic process; is a regulation of rRNA processing
Regulates: positively regulates rRNA processing
Aspect: biological process
Evidence codes: IBA biological aspect of ancestor; IEA electronic annotation

Genes annotated directly (1):
- WDR75 (WD repeat domain 75): involved in, IBA; IEA

Genes annotated directly: involved in, IEA (9):
UTP15 HEATR1 DIMT1 RIOK2 TRMT112 RIOK1 WDR43 BUD23 SIRT7
